hsa-miR-4506
Homo sapiens, Harmonizome dataset TargetScan Predicted Conserved microRNA Targets

Link: http://www.targetscan.org/cgi-bin/targetscan/vert_70/targetscan.cgi?mirg=hsa-miR-4506
Set type: microRNA
Association: target gene-microRNA associations predicted using conserved miRNA seed sequences
Measurement: association by computational motif search

Genes (85):
MYO5A CDKN2D VSIG1 ABCG4 AQP4 ZNF654 PTGS1 NT5C2 EEF1A1 NAPG YY1 RNF182 IGDCC4 FOXP2 SPTB FAM169BP TCF7L2 SPIN1 ACAP2 BCL11A SIN3A TET1 SCD CCDC71L TENT5C
C1orf56 TFAP2A CAP1 NOVA1 HNRNPC UNC45B PURB NDEL1 ATP11A FUS PPP6R3 NUP153 GPBP1 RFT1 C1orf21 RFC1 ETF1 RTL9 FEV XKR6 MAZ PABPC4L HNRNPF OTP CLASP2
NABP1 RNPEPL1 KLHL5 DNAJC14 STX16 FLRT3 SFMBT2 POLR2F ATP2B3 ESPN HNRNPU VAMP7 USP53 DNAJA2 CLTC STX6 CHURC1 ETV1 DMTF1 SLC22A23 CASK CBX5 HSPA12A SLC11A1 HIC1
NR3C1 SLC24A2 SHANK2 LPP KCNA6 SAMD4A CDHR3 SCAI ZIC1 RIMKLA
